# GGGUUCC

Organism: Homo sapiens
Source: miEAA, miRBase Seed family mature

microRNAs (2):
- hsa-miR-23b-5p
- hsa-miR-23a-5p
